ceramide cholinephosphotransferase activity (GO:0047493)
Caenorhabditis elegans, WormEnrichr library Coexpression Predicted GO Molecular Function 2018

Set type: genes predicted for the term from their co-expression with genes already linked to it

Genes (26):
asd-1, asp-19, C55A1.1, cdk-11.2, ensa-1, epg-6, F40F4.7, imp-1, lgc-19, lgg-2, pcn-1, R119.5, sli-1, str-101, str-136, str-151, str-217, str-263, tbc-10, tsp-12, twk-32, ubc-25, ubq-1, ver-1, Y105C5A.1,
Y39A1A.17
